Set: Centriacinar Emphysema
Species: Homo sapiens
Database: Harmonizome dataset DisGeNET Gene-Disease Associations
Link: https://www.disgenet.org/browser/0/1/0/C0221227
Set type: disease
Association: gene-disease associations curated from genetic association studies
Measurement: genetic association by data aggregation from genome-wide association and other genetic association studies

Genes (14):
- ELN (elastin)
- TNF (tumor necrosis factor)
- EPHX1 (epoxide hydrolase 1)
- SFTPC (surfactant protein C)
- PLAGL2 (PLAG1 like zinc finger 2)
- MMP2 (matrix metallopeptidase 2)
- HMOX1 (heme oxygenase 1)
- ITGB6 (integrin subunit beta 6)
- TGFB1 (transforming growth factor beta 1)
- MMP12 (matrix metallopeptidase 12)
- AGER (advanced glycosylation end-product specific receptor)
- MMP9 (matrix metallopeptidase 9)
- SERPINA1 (serpin family A member 1)
- CYP2A6 (cytochrome P450 family 2 subfamily A member 6)
